Organism: Homo sapiens
Source: Harmonizome dataset Pathway Commons Protein-Protein Interactions
Set type: interacting protein
Association: protein-protein associations from low-throughput or high-throughput protein-protein interaction data
Measurement: association by data aggregation

Genes (2413):
A1CF, AAK1, AARS1, ABAT, ABCD3, ABCE1, ABCF1, ABCF3, ABHD12, ABL1, ABLIM1, ABLIM3, ABT1, ACAA1, ACACA, ACACB, ACAD9, ACADM, ACAT1, ACIN1, ACLY, ACO2, ACOT8, ACOT9, ACOX1,
ACP1, ACSL5, ACSM3, ACTA1, ACTA2, ACTB, ACTBL2, ACTC1, ACTG1, ACTG2, ACTL6A, ACTN1, ACTN4, ACTR1A, ACTR1B, ACTR2, ACTR3, ADAMTSL4, ADD1, ADD3, ADNP, AFDN, AFG2A, AFG2B, AFG3L2,
AGBL1, AGL, AGO1, AGO2, AGO3, AGRN, AHCY, AHNAK, AHSA1, AIFM1, AIMP1, AIMP2, AK2, AKAP1, AKAP8, AKR7A2, ALB, ALDH18A1, ALDH1B1, ALDH2, ALDH3A2, ALDH8A1, ALDH9A1, ALDOA, ALDOC,
ALG1, ALKBH2, ALKBH5, ALKBH7, ALYREF, AMPD1, ANAPC1, ANAPC10, ANK2, ANKHD1, ANKRD17, ANKRD30B, ANLN, ANP32A, ANP32B, ANXA1, ANXA2, ANXA4, ANXA6, ANXA7, AP1B1, AP1G2, AP2A1, AP2B1, AP2M1,
AP2S1, AP3B1, AP3D1, APBB1IP, APEX1, API5, APOB, APOBEC3B, APOBEC3C, APOE, APP, APRT, APTX, AQR, ARAP1, ARCN1, ARF1, ARF3, ARF4, ARF5, ARFGEF2, ARG1, ARHGAP1, ARHGEF1, ARHGEF2,
ARHGEF4, ARID1A, ARID3A, ARID3B, ARL1, ARL2, ARL8A, ARL8B, ARNT, ARPC1A, ARPC2, ARPC3, ARPC4, ARPC5, ARRB1, ARSB, ASAH1, ASCC2, ASCC3, ASF1A, ASF1B, ASH2L, ASNS, ASPH, ATAD3A,
ATF2, ATG3, ATG4A, ATG4B, ATG7, ATIC, ATM, ATP1A1, ATP1A2, ATP1B3, ATP2A2, ATP5F1A, ATP5F1B, ATP5F1C, ATP5F1D, ATP5ME, ATP5MF, ATP5MG, ATP5MK, ATP5PB, ATP5PD, ATP5PF, ATP5PO, ATP9A, ATR,
ATRX, ATXN10, ATXN2L, AUH, AUP1, AURKA, AURKB, AZI2, BABAM1, BACH1, BAG2, BAG4, BANF1, BAX, BAZ1A, BCAP31, BCAS2, BCKDHA, BCL7C, BCLAF1, BEND5, BET1, BLM, BLVRB, BMP2K,
BMS1, BOLA2, BPIFC, BRD8, BRI3BP, BRIX1, BSG, BTAF1, BUB1, BUB1B, BUB3, BUD23, BUD31, BYSL, BZW1, BZW2, C18orf32, C19orf53, C1orf35, C1QBP, C3, C8orf33, CACYBP, CAD, CALCOCO2,
CALD1, CALM1, CALML5, CALR, CAMK1D, CAMK2D, CAMK2G, CAMKK2, CAMSAP3, CAND1, CANX, CAPG, CAPN1, CAPNS1, CAPRIN1, CAPZA1, CAPZB, CARM1, CAT, CAVIN1, CAVIN3, CBL, CBLB, CBR1, CBR3,
CBS, CBX3, CCAR1, CCDC124, CCDC47, CCDC59, CCDC85C, CCDC86, CCDC88C, CCM2L, CCNB1, CCNT1, CCT2, CCT3, CCT4, CCT5, CCT6A, CCT7, CCT8, CD2AP, CD59, CD81, CDC16, CDC23, CDC27,
CDC42, CDC5L, CDC73, CDCA4, CDH1, CDIPT, CDK1, CDK12, CDK2, CDK2AP1, CDK3, CDK4, CDK5, CDK9, CDKN2AIP, CELF1, CELF2, CENPV, CEP250, CEP55, CEP57, CEP76, CEPT1, CFAP410, CFL1,
CFL2, CGGBP1, CHAF1A, CHCHD1, CHCHD2, CHCHD3, CHCHD6, CHD1L, CHD3, CHD4, CHD7, CHD8, CHEK1, CHERP, CHLSN, CHMP2A, CHMP4B, CHP1, CHTF18, CHTOP, CIRBP, CIZ1, CKAP4, CKAP5, CKB,
CLASP1, CLIC1, CLINT1, CLP1, CLPB, CLPP, CLPX, CLTA, CLTC, CLTCL1, CMAS, CNBP, CNDP2, CNN3, CNOT1, CNOT12, CNP, COA5, COA6, COASY, COBLL1, COL17A1, COL1A1, COL8A1, COLGALT1,
COPA, COPB1, COPB2, COPE, COPG1, COPG2, COPS3, COPS5, COPS6, COQ8A, CORO1B, CORO1C, COX17, COX4I1, COX5A, COX5B, COX6C, COXFA4, CPAP, CPNE3, CPSF1, CPSF2, CPSF3, CPSF4, CPSF6,
CPSF7, CPT1A, CPT2, CRKL, CRYBG1, CRYZ, CS, CSDE1, CSE1L, CSK, CSNK1A1, CSNK2A1, CSNK2A2, CSNK2B, CSTA, CSTB, CSTF1, CSTF2, CSTF3, CTCF, CTNNA1, CTNND1, CTPS1, CTSA, CTSD,
CTSH, CTTN, CUL1, CUL2, CUL3, CUL4A, CUL4B, CUL5, CUL9, CWF19L1, CWF19L2, CYB5B, CYB5R3, CYCS, CYFIP1, CYFIP2, CYLD, CYP2C8, CYP4Z2P, DAB2, DAD1, DAGLB, DAP3, DAPK3, DARS1,
DARS2, DAZAP1, DBN1, DBR1, DCAF1, DCD, DCPH1, DCTN1, DCTN2, DCXR, DDA1, DDB1, DDB2, DDOST, DDR1, DDRGK1, DDX1, DDX17, DDX18, DDX19A, DDX19B, DDX20, DDX21, DDX23, DDX24,
DDX27, DDX28, DDX39A, DDX39B, DDX3X, DDX3Y, DDX41, DDX42, DDX46, DDX47, DDX5, DDX50, DDX54, DDX55, DDX56, DDX6, DECR1, DECR2, DEK, DENND3, DEPDC7, DES, DGAT2L7P, DHCR24, DHCR7,
DHRS2, DHRS7, DHRS7B, DHX15, DHX16, DHX29, DHX30, DHX37, DHX38, DHX57, DHX8, DHX9, DIAPH1, DIAPH3, DIDO1, DIS3, DIS3L2, DKC1, DLAT, DLD, DLST, DMAP1, DNAAF4, DNAH1, DNAH2,
DNAJA1, DNAJA2, DNAJA4, DNAJB1, DNAJB11, DNAJC10, DNAJC11, DNAJC13, DNAJC7, DNAJC9, DNM1L, DNM2, DNMT1, DOCK1, DOCK2, DOCK7, DOK1, DPF2, DPM1, DPM3, DPY30, DR1, DRAP1, DRG1, DSC1,
DSC2, DSG1, DSP, DST, DTD1, DTYMK, DUS3L, DUT, DYNC1H1, DYNC1I2, DYNC1LI1, DYNC1LI2, DYNLL1, DYNLL2, EBNA1BP2, ECH1, ECPAS, EDC4, EEA1, EED, EEF1A1, EEF1A2, EEF1B2, EEF1D, EEF1E1,
EEF1G, EEF2, EEFSEC, EFTUD2, EGFR, EHD1, EHD4, EHHADH, EIF1AX, EIF1B, EIF2A, EIF2AK2, EIF2S1, EIF2S2, EIF2S3, EIF3A, EIF3B, EIF3C, EIF3CL, EIF3D, EIF3E, EIF3F, EIF3G, EIF3H, EIF3I,
EIF3K, EIF3L, EIF3M, EIF4A1, EIF4A3, EIF4B, EIF4E, EIF4EBP3, EIF4G1, EIF4G2, EIF4G3, EIF4H, EIF5, EIF5A, EIF5A2, EIF5B, EIF6, ELAVL1, ELOB, ELOC, EMD, EMG1, EML4, ENAH, ENO1,
ENO2, EP400, EPB41, EPB41L1, EPB41L2, EPB41L5, EPDR1, EPHX1, EPN1, EPPK1, EPRS1, EPS15, EPS15L1, EPS8L2, ERCC4, ERH, ERI1, ERLIN1, ERLIN2, ESD, ESF1, ESR1, ESRP2, ESS2, ESYT1,
ESYT2, ETF1, ETFA, ETV6, EWSR1, EXOC1, EXOC2, EXOC3, EXOC4, EXOC5, EXOC7, EXOSC1, EXOSC10, EXOSC2, EXOSC4, EXOSC5, EXOSC6, EXOSC7, EXOSC9, EZR, F7, F8, FAF1, FAM120A, FAM151B,
FAM162A, FAM186B, FAM91A1, FANCD2, FANCI, FAR1, FARP1, FARSA, FARSB, FASN, FASTKD2, FAU, FBL, FBXO22, FCF1, FEN1, FER, FERMT1, FERMT2, FERMT3, FGFBP1, FHOD1, FIP1L1, FIS1, FKBP1A,
FKBP4, FKBP8, FLCN, FLG, FLG2, FLII, FLNA, FLNB, FLNC, FLOT1, FLOT2, FLYWCH1, FMR1, FN1, FNIP1, FNTA, FOXK1, FOXK2, FSCN1, FTSJ3, FUBP1, FUBP3, FUS, FXR1, FYCO1,
FYTTD1, G3BP1, G3BP2, G6PD, GABARAP, GABARAPL1, GABARAPL2, GAK, GALK1, GANAB, GAPDH, GAR1, GARS1, GART, GATAD2A, GATAD2B, GCN1, GDF15, GDI2, GEMIN2, GEMIN4, GEMIN5, GFAP, GFM1, GGH,
GID8, GIGYF1, GIPC1, GLA, GLO1, GLRX3, GLYR1, GMDS, GMFB, GMPPA, GMPS, GNA14, GNAI3, GNB1, GNB1L, GNB2, GNB3, GNB4, GNL2, GNL3, GNL3L, GOLGA2, GOLGA7, GOLGB1, GOT1,
GP1BB, GPATCH4, GPC4, GPC6, GPI, GPKOW, GPRC5A, GRB2, GRB7, GRPEL1, GRSF1, GRWD1, GSDME, GSK3A, GSK3B, GSN, GSPT1, GSTK1, GSTM1, GSTM3, GSTP1, GTF2B, GTF2E1, GTF2E2, GTF2I,
GTF3C1, GTF3C2, GTF3C3, GTF3C4, GTF3C5, GTPBP1, GTPBP10, GTPBP4, GTSE1, GUF1, GULP1, GVINP1, GYG1, GYS1, H1-0, H1-1, H1-10, H1-2, H1-3, H1-4, H1-5, H2AC1, H2AC19, H2AC4, H2AJ,
H2AX, H2AZ2, H2BC1, H2BC13, H2BC15, H2BC21, H2BC3, H2BC9, H3-3A, H3-4, H3C2, H4C6, HACD3, HADHA, HADHB, HARS1, HARS2, HAT1, HBA2, HBE1, HBG1, HBG2, HBS1L, HBZ, HCFC1,
HCFC2, HDAC1, HDAC2, HDAC6, HDHD5, HDLBP, HEATR1, HEBP1, HEBP2, HELLS, HERC2, HEXIM1, HEXIM2, HEY1, HIKESHI, HIP1, HIP1R, HIRA, HK1, HK2, HKDC1, HLA-B, HLTF, HM13, HMGA1,
HMGA2, HMGB1, HMGB2, HMGB3, HMMR, HNF4A, HNRNPA0, HNRNPA1, HNRNPA1L2, HNRNPA2B1, HNRNPA3, HNRNPAB, HNRNPC, HNRNPCL1, HNRNPD, HNRNPDL, HNRNPF, HNRNPH1, HNRNPH2, HNRNPH3, HNRNPK, HNRNPL, HNRNPLL, HNRNPM, HNRNPR,
HNRNPU, HNRNPUL1, HNRNPUL2, HOXA9, HOXB9, HOXC8, HOXC9, HP1BP3, HPRT1, HPSE, HRNR, HS2ST1, HSD17B10, HSD17B12, HSD17B4, HSDL2, HSP90AA1, HSP90AA2P, HSP90AB1, HSP90AB2P, HSP90B1, HSPA12A, HSPA1B, HSPA1L, HSPA4,
HSPA4L, HSPA5, HSPA6, HSPA7, HSPA8, HSPA9, HSPB1, HSPBP1, HSPD1, HSPE1, HSPH1, HTATSF1, HTRA1, HUWE1, HYOU1, IARS1, ICAM1, IDH1, IDH2, IDS, IER3IP1, IFI16, IGF2BP1, IGF2BP2, IGF2BP3,
IGF2R, IGHA1, IGHG1, IGHG2, IGHM, IGKC, IGKV1-5, IGSF8, IK, IKBKE, IKBKG, ILF2, ILF3, ILK, IMMT, IMP3, IMPDH2, INPP4B, INPPL1, INTS1, INTS12, INTS13, INTS3, IPO5, IPO7,
IPO9, IQCB1, IQGAP1, IQGAP2, IQGAP3, IQSEC1, IRAK1, IRS4, ISG20L2, IST1, ISY1, ITCH, ITGA4, ITGA5, ITGB4, ITPR3, ITSN2, JUN, JUP, KARS1, KBTBD6, KCNAB1, KCNAB2, KCNH2, KCTD12,
KDM1A, KEAP1, KHDRBS1, KHSRP, KIDINS220, KIF11, KIF21A, KIF27, KIF2A, KIF2C, KIF4A, KIFBP, KIFC1, KLB, KLF16, KLHL12, KMT2D, KPNA1, KPNA2, KPNB1, KRT1, KRT10, KRT13, KRT14, KRT15,
KRT16, KRT17, KRT18, KRT19, KRT2, KRT24, KRT27, KRT3, KRT31, KRT32, KRT33B, KRT4, KRT5, KRT6A, KRT6B, KRT6C, KRT7, KRT71, KRT73, KRT75, KRT76, KRT77, KRT78, KRT8, KRT80,
KRT81, KRT82, KRT85, KRT9, KRTCAP2, KTI12, KTN1, KYAT3, KYNU, LACTB, LAD1, LAMA5, LAMB2, LAMP1, LARP1, LARP1B, LARP4, LARP4B, LARS1, LAS1L, LBR, LDHA, LDHAL6A, LDHB, LDLRAP1,
LENG1, LETM1, LETM2, LGALS1, LGALS3BP, LGALS7B, LGMN, LIG3, LIMA1, LIMS1, LIN28B, LIN7C, LLGL1, LLGL2, LLPH, LMAN1, LMAN2, LMNA, LMNB1, LMO7, LONP1, LRPPRC, LRRC40, LRRC47, LRRC59,
LRRFIP2, LRRK2, LRWD1, LSG1, LSM1, LSM12, LSM14A, LSM14B, LSM2, LSM3, LSM4, LSM6, LSM7, LTV1, LUC7L, LUC7L2, LUC7L3, LUZP1, LUZP2, LYAR, LYPLA1, LYPLA2, LYPLAL1, LYZ, M6PR,
MACF1, MACROD1, MACROH2A1, MAD1L1, MAD2L1, MAGEB2, MAGED2, MAGT1, MAIP1, MAMDC2, MAP1A, MAP1B, MAP1LC3A, MAP1LC3B, MAP1S, MAP2K2, MAP2K3, MAP2K7, MAP3K1, MAP3K11, MAP4, MAP4K4, MAP7, MAP7D1, MAP7D2,
MAPK1, MAPK13, MAPK14, MAPK8, MAPKAPK2, MAPRE1, MARCKS, MARCKSL1, MARK1, MARK2, MARK3, MARK4, MARS1, MAT2A, MATR3, MAZ, MBD3, MBNL1, MCC, MCCC1, MCCC2, MCM2, MCM3, MCM4, MCM5,
MCM7, MDH2, MDM2, MDN1, ME2, MED1, MED14, MED30, MED4, MED8, MELK, MEMO1, MEPCE, MET, METTL1, METTL13, METTL16, METTL17, MGME1, MGMT, MICU1, MICU2, MIDEAS, MIF, MKI67,
MLEC, MLF2, MLH1, MLKL, MLLT11, MMP2, MMS19, MOGS, MORF4L1, MORF4L2, MOV10, MPG, MPHOSPH10, MPO, MPP2, MPRIP, MRE11, MRM1, MRPL11, MRPL12, MRPL15, MRPL16, MRPL17, MRPL18, MRPL19,
MRPL22, MRPL40, MRPL41, MRPL43, MRPL48, MRPL9, MRPS11, MRPS12, MRPS14, MRPS15, MRPS16, MRPS17, MRPS18B, MRPS18C, MRPS2, MRPS22, MRPS23, MRPS26, MRPS27, MRPS28, MRPS31, MRPS34, MRPS35, MRPS7, MRPS9,
MRTO4, MSANTD4, MSH2, MSH3, MSH5, MSH6, MSI2, MSX1, MTA2, MTAP, MTDH, MTFMT, MTHFD1, MTHFD1L, MTHFD2, MTREX, MVP, MYBBP1A, MYCBP2, MYH10, MYH14, MYH9, MYL1, MYL12A, MYL6,
MYL6B, MYO15B, MYO18A, MYO1A, MYO1B, MYO1C, MYO1D, MYO3B, MYO6, MZT2B, NAA15, NAA38, NACA, NACC1, NAE1, NAP1L1, NAP1L4, NAPA, NARS1, NARS2, NASP, NAT1, NAT10, NBN, NBR1,
NCAPD2, NCAPD3, NCAPG, NCAPH, NCCRP1, NCLN, NCOA5, NCOA7, NCOR1, NCOR2, NCSTN, NDC80, NDUFA13, NDUFA2, NDUFA5, NDUFA8, NDUFAF3, NDUFAF4, NDUFB4, NDUFS1, NDUFS3, NDUFS7, NEDD4, NEDD8, NEFM,
NEK1, NEK9, NELFA, NELFB, NELFCD, NELFE, NEXN, NFATC2IP, NFIC, NFKB1, NFKB2, NHERF1, NIBAN2, NIF3L1, NIP7, NIPBL, NIPSNAP1, NIPSNAP2, NKAP, NKRF, NME1, NME2, NME4, NMT1, NOA1,
NOB1, NOC2L, NOC3L, NOC4L, NOL7, NOLC1, NOM1, NOMO2, NOMO3, NONO, NOP14, NOP16, NOP2, NOP53, NOP56, NOP58, NOP9, NPEPPS, NPLOC4, NPM1, NQO1, NQO2, NR2C2, NR2F2, NR2F6,
NSDHL, NSF, NSMAF, NSRP1, NSUN2, NSUN4, NSUN5, NTPCR, NUAK1, NUCLEOLIN, NUDC, NUDT1, NUDT16, NUDT16L1, NUDT21, NUF2, NUFIP2, NUMA1, NUP107, NUP133, NUP153, NUP155, NUP160, NUP188, NUP205,
NUP210, NUP214, NUP37, NUP50, NUP88, NUP93, NUSAP1, NXF1, OAT, OBSL1, OGDH, OGT, OLA1, OPA1, ORC2, ORC3, OSBPL8, OTUB1, OXSR1, P4HB, PABPC1, PABPC4, PABPN1, PAFAH1B3, PAICS,
PAIP1, PAK1, PAK4, PAN2, PARN, PARP1, PARP2, PARP4, PARVA, PARVB, PATL1, PATZ1, PAWR, PAXIP1, PBRM1, PBXIP1, PC, PCBD1, PCBP1, PCBP2, PCCA, PCCB, PCF11, PCK2, PCM1,
PCMT1, PCNA, PCYOX1, PDCD10, PDCD6, PDCD6IP, PDCD7, PDF, PDHA1, PDHB, PDIA3, PDIA4, PDIA6, PDLIM7, PDPK1, PDXK, PECR, PEF1, PEG10, PEG3, PELP1, PES1, PEX6, PFDN2, PFKL,
PFKM, PFKP, PFN1, PFN2, PGAM1, PGAM2, PGAM5, PGD, PGGT1B, PGK1, PGM2, PGM3, PGRMC1, PGRMC2, PHB1, PHB2, PHF3, PHF5A, PHGDH, PI4KA, PIAS1, PIAS2, PICALM, PIGK, PIK3R2,
PIK3R4, PIM1, PIN1, PINX1, PIP, PIP4K2A, PKLR, PKM, PKN1, PKN2, PKP1, PKP3, PLCB3, PLCD3, PLEC, PLK1, PLOD1, PLOD3, PLRG1, PLS3, PMVK, PNKD, PNKP, PNN, PNO1,
PNP, PNPLA6, POF1B, POFUT2, POGZ, POLB, POLD1, POLD2, POLD3, POLDIP2, POLDIP3, POLE, POLG, POLG2, POLR1A, POLR1C, POLR1G, POLR2A, POLR2B, POLR2C, POLR2D, POLR2E, POLR2H, POLR2I, POLR3A,
POLR3B, POLR3C, POLR3D, POLR3E, POLR3F, POLRMT, POP1, POP4, POP5, PPA1, PPIA, PPID, PPIG, PPIH, PPIL1, PPIL4, PPL, PPP1CA, PPP1CB, PPP1CC, PPP1R10, PPP1R12A, PPP1R9B, PPP2CA, PPP2CB,
PPP2R1A, PPP2R1B, PPP2R2B, PPP2R2D, PPP2R5C, PPP3CA, PPP4C, PPP6C, PPP6R3, PPT1, PRC1, PRDX1, PRDX2, PRDX3, PRDX4, PRDX6, PRH2, PRKAA1, PRKAA2, PRKAB1, PRKAB2, PRKACA, PRKAG1, PRKAG2, PRKAR2A,
PRKCA, PRKCD, PRKCI, PRKCSH, PRKCZ, PRKD1, PRKDC, PRKN, PRMT1, PRMT5, PRP4K, PRPF19, PRPF3, PRPF31, PRPF38B, PRPF39, PRPF4, PRPF40A, PRPF6, PRPF8, PRPH, PRRC2A, PRRC2C, PRSS1, PRXL2A,
PSD4, PSIP1, PSMA1, PSMA2, PSMA4, PSMA5, PSMA6, PSMA7, PSMB1, PSMB2, PSMB4, PSMB5, PSMC1, PSMC2, PSMC3, PSMC4, PSMC5, PSMC6, PSMD1, PSMD11, PSMD12, PSMD13, PSMD2, PSMD3, PSMD4,
PSMD5, PSMD6, PSMD9, PSME3, PSPC1, PTBP1, PTBP3, PTCD3, PTGES3, PTGS2, PTK2B, PTPN11, PTPN23, PTRH1, PTRH2, PUF60, PUM1, PUM2, PUM3, PURA, PUS1, PUS7, PUS7L, PWP1, PYCR1,
PYCR3, PYGB, PYM1, QARS, QKI, QPCT, R3HCC1, RAB10, RAB11A, RAB14, RAB15, RAB1A, RAB1B, RAB21, RAB23, RAB33B, RAB35, RAB39A, RAB3GAP2, RAB5C, RAB6A, RAB7A, RAB8B, RABAC1, RAC1,
RAC2, RAC3, RACGAP1, RACK1, RAD18, RAD21, RAD23A, RAD50, RAE1, RAI14, RALY, RAMAC, RAN, RANBP1, RANBP2, RANBP6, RANBP9, RANGAP1, RAP1B, RAP2B, RAP2C, RARS1, RARS2, RASAL3, RASSF1,
RASSF5, RAVER1, RBBP4, RBBP5, RBBP6, RBBP7, RBFOX2, RBM10, RBM12, RBM12B, RBM14, RBM15, RBM15B, RBM17, RBM19, RBM22, RBM25, RBM26, RBM27, RBM28, RBM3, RBM34, RBM39, RBM4, RBM42,
RBM45, RBM7, RBMX, RBMXL1, RBMXL2, RCBTB1, RCC1, RCC2, RCN2, RCOR1, RDX, RECQL, RECQL4, RELA, RELB, RER1, RFC1, RFC2, RFC3, RFC4, RFC5, RFT1, RIF1, RING1, RIOK1,
RIPK2, RLIM, RNASEH1, RNF2, RNMT, RNPC3, RNPS1, RO60, ROCK2, RPA1, RPA2, RPA3, RPF2, RPL10, RPL10A, RPL10L, RPL11, RPL12, RPL13, RPL13A, RPL14, RPL15, RPL17, RPL18, RPL18A,
RPL19, RPL21, RPL22, RPL23, RPL23A, RPL24, RPL26, RPL26L1, RPL27, RPL27A, RPL28, RPL29, RPL3, RPL30, RPL31, RPL32, RPL35, RPL35A, RPL36, RPL36A, RPL36AL, RPL37, RPL37A, RPL38, RPL4,
RPL5, RPL6, RPL7, RPL7A, RPL7L1, RPL8, RPLP0, RPLP1, RPLP2, RPN1, RPN2, RPP30, RPP38, RPRD1A, RPS10, RPS11, RPS12, RPS13, RPS15, RPS15A, RPS16, RPS17, RPS18, RPS19, RPS19BP1,
RPS2, RPS20, RPS21, RPS23, RPS24, RPS25, RPS26, RPS27, RPS27L, RPS28, RPS29, RPS3, RPS3A, RPS4X, RPS4Y1, RPS4Y2, RPS5, RPS6, RPS6KA1, RPS6KA3, RPS6KA4, RPS6KA6, RPS6KB2, RPS7, RPS8,
RPS9, RPSA, RPTN, RPUSD2, RPUSD3, RRBP1, RRP1, RRP12, RRP1B, RRS1, RSL1D1, RTCA, RTCB, RTRAF, RUVBL1, RUVBL2, RXRB, S100A10, S100A11, S100A16, S100A6, S100A7, S100A8, S100A9, SACK1D,
SACK1H, SACM1L, SAFB, SAFB2, SAMHD1, SAR1B, SARS1, SART1, SART3, SATB1, SCAF11, SCAF4, SCAMP3, SCAP, SCIN, SCN1A, SCO2, SCRIB, SCYL2, SDAD1, SDCBP, SDF4, SDHA, SDHB, SEC11A,
SEC11C, SEC16A, SEC22B, SEC23A, SEC23B, SEC24A, SEC24B, SEC24C, SEC31A, SEC31B, SEC61A1, SEC61B, SEH1L, SENP3, SENP8, SEPTIN2, SEPTIN7, SEPTIN9, SERBP1, SERPINB12, SERPINB13, SERPINB2, SERPINB3, SERPINB4, SERPINE1,
SERPINH1, SERTAD4, SET, SETX, SF1, SF3A1, SF3A2, SF3A3, SF3B1, SF3B2, SF3B3, SF3B4, SF3B5, SFN, SFPQ, SFXN1, SGO2, SGPL1, SHC1, SHMT1, SHMT2, SHOC2, SHROOM3, SIK2, SIK3,
SIN3A, SIRT7, SKA1, SKA2, SKA3, SKIC3, SKIC8, SKP1, SLC16A1, SLC1A3, SLC1A5, SLC25A1, SLC25A10, SLC25A11, SLC25A12, SLC25A13, SLC25A18, SLC25A22, SLC25A3, SLC25A4, SLC25A5, SLC25A6, SLC27A2, SLC2A1, SLC37A4,
SLC3A2, SLFN5, SLIRP, SLK, SLTM, SLX9, SMAD2, SMAD6, SMAP1, SMARCA2, SMARCA4, SMARCA5, SMARCAD1, SMARCAL1, SMARCB1, SMARCC1, SMARCC2, SMARCD1, SMARCE1, SMC1A, SMC2, SMC3, SMC4, SMCHD1, SMN2,
SMU1, SMURF1, SMURF2, SMYD2, SNAP29, SND1, SNRNP200, SNRNP35, SNRNP40, SNRNP70, SNRPA, SNRPA1, SNRPB, SNRPB2, SNRPC, SNRPD1, SNRPD2, SNRPD3, SNRPE, SNRPF, SNRPG, SNU13, SNUPN, SNW1, SNX3,
SOS1, SOX15, SPATS2L, SPCS1, SPCS2, SPCS3, SPECC1, SPECC1L, SPR, SPTAN1, SPTBN1, SPTLC1, SQSTM1, SREK1, SRI, SRM, SRP14, SRP19, SRP54, SRP68, SRP72, SRP9, SRPK1, SRPK2, SRPRA,
SRPRB, SRPX, SRRM1, SRRM2, SRRT, SRSF1, SRSF10, SRSF11, SRSF2, SRSF3, SRSF4, SRSF5, SRSF6, SRSF7, SRSF9, SSB, SSBP1, SSR1, SSR3, SSR4, SSRP1, ST13, STAG1, STAT2, STAT3,
STAT5B, STAU1, STBD1, STIP1, STK10, STK3, STK33, STK4, STMN1, STOM, STOML2, STON2, STRAP, STRBP, STUB1, SUB1, SUGP2, SUGT1, SUMO1, SUMO3, SUPT16H, SUPT4H1, SUPT5H, SUPV3L1, SURF4,
SV2A, SVIL, SYCP2, SYK, SYMPK, SYNCRIP, SYNE1, SYNGR1, SYNJ2BP, SYNPO, TAF12, TAF15, TAF9, TAGLN2, TANK, TAOK1, TAOK2, TARDBP, TARS1, TARS2, TBC1D15, TBC1D2B, TBK1, TBKBP1, TBL1XR1,
TBL2, TCEAL1, TCERG1, TCOF1, TCP1, TDP1, TDRD5, TECR, TEFM, TENM3, TERF2, TEX10, TF, TFAM, TFB2M, TFCP2, TFG, TFPI, TFRC, TGM1, TGM3, THAP11, THBS1, THEM6, THOC1,
THOC2, THOC6, THRAP3, THUMPD1, THYN1, TIA1, TIAL1, TICAM2, TIMM10, TIMM23, TIMM44, TIMM50, TJP1, TJP2, TKT, TLE3, TLN1, TM9SF2, TMED1, TMED10, TMED2, TMED7, TMED9, TMEM109, TMEM160,
TMEM205, TMEM214, TMEM33, TMOD3, TMPO, TMX1, TNFRSF1B, TNIK, TNK1, TNK2, TNPO1, TNPO2, TNPO3, TNRC6B, TNRC6C, TNS2, TOE1, TOMM22, TOMM34, TOMM70, TOP1, TOP2A, TOP2B, TOP3A, TOPBP1,
TOR1AIP1, TOX4, TP53, TP53BP1, TPI1, TPM1, TPM2, TPM3, TPM4, TPR, TRA2A, TRA2B, TRAP1, TRIM11, TRIM21, TRIM25, TRIM28, TRIM29, TRIM33, TRIM41, TRIM56, TRIP11, TRIP12, TRIP13, TRIP6,
TRMT112, TRMT2A, TRMT6, TRMT61A, TRUB1, TSC22D1, TSG101, TSLIG2, TSLIG3A, TSLIG3B, TSLIG3C, TSN, TSR1, TSR2, TTC1, TTC9C, TTK, TTLL12, TTN, TUBA1A, TUBA1B, TUBA1C, TUBA3C, TUBA3E, TUBA4A,
TUBB, TUBB1, TUBB2A, TUBB3, TUBB4A, TUBB4B, TUBB6, TUBG1, TUBGCP2, TUBGCP3, TUFM, TWF1, TXN, TYMS, U2AF1, U2AF2, U2SURP, UACA, UBA1, UBA5, UBA52, UBAP2L, UBB, UBC, UBE2C,
UBE2L3, UBE2M, UBE2N, UBE2NL, UBE2O, UBE2Q1, UBE3C, UBL4A, UBL5, UBR4, UBR5, UBTF, UCHL5, UCK2, UFL1, UGDH, UHRF1, ULK3, UNC45A, UNC80, UPF1, UPF2, UQCRC1, UQCRC2, USP10,
USP11, USP34, USP39, USP48, USP7, USP9X, UTP14A, UTP18, UTP23, UTP3, UTRN, VAMP3, VAMP8, VAPA, VARS1, VARS2, VASP, VAT1, VAV2, VAV3, VCAM1, VCL, VCP, VDAC1, VDAC2,
VHL, VIM, VPS13D, VPS33B, VPS35, VPS45, VPS4A, VRK1, VTA1, VTN, WAPL, WASF1, WASF2, WBP2, WDCP, WDFY3, WDR1, WDR11, WDR18, WDR33, WDR36, WDR41, WDR45B, WDR48, WDR5,
WDR6, WDR77, WIZ, WWP1, WWP2, XAB2, XPA, XPNPEP3, XPO1, XPO5, XPO6, XPOT, XRCC1, XRCC5, XRCC6, XRN2, YAE1, YARS1, YARS2, YBEY, YBX1, YBX3, YES1, YIPF1, YKT6,
YLPM1, YME1L1, YTHDC2, YTHDF1, YTHDF2, YTHDF3, YWHAB, YWHAE, YWHAG, YWHAH, YWHAQ, YWHAZ, YY1, ZBTB1, ZC2HC1A, ZC3H11A, ZC3H14, ZC3H15, ZC3H4, ZC3HAV1, ZC3HAV1L, ZCCHC3, ZCCHC8, ZFP91, ZFR,
ZMAT5, ZMPSTE24, ZNF207, ZNF326, ZNF510, ZNF512B, ZNF638, ZNF768, ZNF787, ZNFX1, ZNG1F, ZRANB2, ZYX

Gene set: RPS14
ribosomal protein S14. Ribosomes, the organelles that catalyze protein synthesis, consist of a small 40S subunit and a large 60S subunit. Together these subunits are composed of 4 RNA species and approximately 80 structurally distinct proteins. This gene encodes a ribosomal protein that is a component of the 40S subunit. The protein belongs to the S11P family of ribosomal proteins. It is located in the cytoplasm. Transcript variants utilizing alternative transcription initiation sites have been described in the literature. As is typical for genes encoding ribosomal proteins, there are multiple processed pseudogenes of this gene dispersed through the genome. In Chinese hamster ovary cells, mutations in this gene can lead to resistance to emetine, a protein synthesis inhibitor. Multiple alternatively spliced transcript variants encoding the same protein have been found for this gene. [provided by RefSeq, Jul 2008] (NCBI Entrez Gene Database, 6208)
Link: http://www.ncbi.nlm.nih.gov/gene/6208
